ANO10
Homo sapiens, miEAA, NPInter mature

microRNAs (11):
hsa-miR-1285-3p hsa-miR-1287-5p hsa-miR-205-3p hsa-miR-218-1-3p hsa-miR-4315 hsa-miR-4326 hsa-miR-510-5p hsa-miR-579-3p hsa-miR-612 hsa-miR-659-3p hsa-miR-764
